Organism: Homo sapiens
Source: Probes & Drugs

Targets (12):
- CYP1A2 (cytochrome P450 family 1 subfamily A member 2): biochemical pActivity 4.6
- CYP2D6 (cytochrome P450 family 2 subfamily D member 6 (gene/pseudogene)): biochemical pActivity 5.8
- CYP3A4 (cytochrome P450 family 3 subfamily A member 4): biochemical pActivity 5.3
- FFP: biochemical pActivity 4.05
- KMT2A (lysine methyltransferase 2A): biochemical pActivity 4.55
- LEF: biochemical pActivity 5.0
- MAPT (microtubule associated protein tau): biochemical pActivity 5.1
- MEN1 (menin 1): biochemical pActivity 4.55
- OPRD1 (opioid receptor delta 1): cellular pActivity 8.11
- OPRK1 (opioid receptor kappa 1): biochemical pActivity 5.45; cellular pActivity 5.44
- OPRM1 (opioid receptor mu 1): biochemical pActivity 6.17; cellular pActivity 8.18
- TDP1 (tyrosyl-DNA phosphodiesterase 1): biochemical pActivity 5.35

Compound: SNC 80
